Organism: Homo sapiens
Source: ChEA3 tissue library, retina
Content: genes co-expressed with the factor in samples of this tissue

Co-expressed genes (300):
CRBN, RSBN1, RLF, METTL14, AASDH, ZBED8L, THAP9, ZBED8, ZBTB44, AGGF1, RMND5A, ZBTB6, KBTBD3, GNPDA2, ZNF214, ZNF510, RP11-213G2.3, SP4, SAMTOR, PDIK1L, RSBN1L, MRPL50, ZNF25, MIER3, GKAP1,
ZNF879, HELQ, MICU3, HFM1, TXNDC16, TRIM23, ZNF197, ZNF502, ZNF189, PHF3, PTPN4, MAP4K3, TTC32, MATCAP2, ZNF654, ZNF484, ARL14EP, OSGEPL1, EPM2A, GIN1, TSLIG2, LCA5, RAB28, TOP2B, CWF19L2,
ZNF518A, RBAK, PCM1, SENP6, ZNF644, AUH, ANKRD46, CLDN12, DYRK2, ZBTB41, FBXL5, LEMD3, ARB2A, KBTBD7, PTAR1, ZNF143, IFT74, ZFP37, LZTFL1, CNOT7, CAPN7, KLHL24, ZNF10, GPBP1, EPB41L5,
NR1D2, AC125232.1, PPP4R3B, WDR35, PCMTD1, ACVR2A, SLAIN1, CEP70, PPP1R9A, LAMTOR3, MED7, C1QTNF3-AMACR, SCAF8, CAND1, SWT1, IFT88, TTC33, SRPK2, ZNF354C, FAM8A1, NBEA, ZUP1, PPM1A, COA5, TRAPPC13,
TTC21B, MATR3, ZNF322, BMI1, AKT3, ZNF138, ETNK1, IPMK, BBS10, REPS1, TADA1, FAM185A, STAG1, MIOS, RAB11FIP2, CDK13, TMEM244, BIVM-ERCC5, MFSD8, ZNF148, AFTPH, TRIB2, ANKRA2, CASD1, DOP1A,
CDC37L1, SAXO6, NEK4, MARCHF1, PIK3R4, JMY, FBXO21, ID4, ZMYM2, UBR3, RANBP6, ELF2, KDM5B, CSTF2T, LZIC, PRIMPOL, IFT70B, ARMC8, PGGT1B, FBXL3, CCDC191, REV1, SSX2IP, FZD3, FAM114A2,
FBXO3, RP11-313P13.4, ZFP2, PJA2, UFL1, BTBD8, UBL3, ELMOD2, ZBTB34, ZNF572, MSANTD4, PNPLA8, ARID4B, PTPN13, HSF2, MYNN, DENND4C, CRB1, FAM184A, USPL1, DARS1, PABIR1, SEC24B, USP47, ZZZ3,
C9orf72, EPHA3, VPS50, POT1, PEX3, RBM12B, ZDHHC17, ATAD1, ANGPTL1, FAM185BP, NAB1, ZNF518B, TOPORS, KLHDC1, SLC30A9, KLHL28, HCFC2, ZFAND4, ZBTB11, KMT5B, ARL6, SBF2, RNF180, ST7L, ZNF596,
CCDC121, EPC2, CCDC126, BLTP1, EML5, PRKACB, RFX3, XPA, HDAC9, ZSCAN26, EPM2AIP1, ZNF514, ATF2, RNF146, NAA35, ZBTB18, SREK1IP1, TRAK1, TRPC1, KRIT1, ARL5A, CSRNP3, UBXN10, IFT70A, ZDHHC21,
DMXL1, CCSAP, P2RY1, ABHD17B, TMEM161B, RNF19A, BTAF1, ZNF721, SF3B1, ARHGAP5, CLASP2, DDX6, AC026348.1, OLFM3, ZHX1, CLNS1A, RP4-777O23.3, ZBTB10, STRBP, ECEL1, HNRNPLL, ZCCHC10, TBL1XR1, ARMC2, IBTK,
ZFP62, TBC1D12, KBTBD2, GTF2B, AGO4, CNOT6L, YTHDC1, MAP3K4, AKAP7, ZNF34, TNPO1, TBCEL, EIF4A2, UTP23, TBC1D19, GRIA4, MINDY3, ZMYND11, PIKFYVE, TBCCD1, ANKRD26, FBXL4, CREB1, ZMYM5, CFAP46,
ARHGAP12, LMBRD2, GXYLT1P6, KCNA3, CCDC181, SETDB2, KDM3B, MARCHF7, MTURN, SLU7, RBM27, STXBP5L, ERCC6L2, ATRNL1, RCHY1, HEATR5B, PEX1, AGK, ZNF292, CCNT2, SSBP2, TMF1, FBXW7, SCRN3, MMUT

Transcription factor: ZNF12 (zinc finger protein 12)
